UGT1A3 (Homo sapiens): relations recorded in curated interaction databases

UGT1A3 interacts with ARMT1 (BioGRID) [PMID 33961781]; SERPINB8 (BioGRID) [PMID 33961781]; UGT1A1 (IntAct) [PMID 20610558]; UGT1A10 (IntAct) [PMID 20610558]; UGT1A4 (IntAct) [PMID 20610558]; UGT1A5 (BioGRID) [PMID 33961781]; UGT1A6 (IntAct) [PMID 20610558]; UGT1A7 (IntAct) [PMID 20610558]; UGT1A8 (IntAct) [PMID 20610558]; UGT1A9 (IntAct) [PMID 20610558].